Organism: Danio rerio
Source: Gene Ontology annotations
Aspect: biological process
Evidence codes: IBA biological aspect of ancestor; IEA electronic annotation; IGI genetic interaction; IMP mutant phenotype; ISS sequence or structural similarity

Genes annotated directly (8):
- atf4a (activating transcription factor 4a): involved in, ISS
- creb3l2 (cAMP responsive element binding protein 3 like 2): involved in, ISS
- ddrgk1 (DDRGK domain containing 1): involved in, ISS
- eif2ak3 (eukaryotic translation initiation factor 2 alpha kinase 3): acts upstream of or within, IGI with ZFIN:ZDB-GENO-190219-3 PMID:29472449; IMP PMID:29472449
- ern1: involved in, IEA
- ufl1 (UFM1-specific ligase 1): involved in, ISS; IBA
- ufm1 (ubiquitin-fold modifier 1): involved in, ISS; IBA
- vcp (valosin containing protein): acts upstream of or within, IMP PMID:35743185

Genes annotated directly: involved in, IBA (6):
p4hb, pdia2, pdia3, tmem258, tmem259, ufc1

Further genes annotated to more specific terms (59):
afg2b amfrb ankzf1 asb11 atf6 aup1 bag6l calr calr3b ddit3 derl1 derl3 ecpas edem1 edem2 edem3 erlin1 erlin2 ern2 ero1a ero1b faf1 fbxo44.1 foxred2 herpud1
herpud2 man1a1 man1a2 man1b1a man1b1b map3k5 nccrp1 nck1a nck1b parp6b rnf145a rnf145b rnf185 rnf5 rpap2 sel1l selenos serp2 si:ch211-282j22.3 syvn1 tmbim4 tmco1 tmem117 tmtc4 tmub1
tp63 ube4a ube4b ubxn10 usp19 wfs1a wfs1b yod1 zmp:0000000662

GO term: response to endoplasmic reticulum stress
Any process that results in a change in state or activity of a cell (in terms of movement, secretion, enzyme production, gene expression, etc.) as a result of a stress acting at the endoplasmic reticulum. ER stress usually results from the accumulation of unfolded or misfolded proteins in the ER lumen.
Identifier: GO:0034976
Synonyms: cellular response to endoplasmic reticulum stress; ER stress response; response to ER stress
Parent terms: is a cellular response to stress
Child terms with annotated genes: ER overload response (1); endoplasmic reticulum unfolded protein response (24); regulation of translation in response to endoplasmic reticulum stress (2); ERAD pathway (38); endoplasmic reticulum stress-induced pre-emptive quality control (1); intrinsic apoptotic signaling pathway in response to endoplasmic reticulum stress (6)
